Organism: Salmonella enterica Typhimurium LT2
Source: iModulonDB, dataset core
Method: independent component analysis of an RNA expression compendium
Expression variance explained: 0.19%

Member genes:
- lldP (STM3692): LctP transporter [Intracellular trafficking, secretion, and vesicular transport]
- lldR (STM3693): putative transcriptional GntR family regulator for lct operon [Transcription]
- lldD (STM3694): L-lactate dehydrogenase [Coenzyme transport and metabolism]

iModulon: lldR iModulon
Regulator: lldR
Category: Uncharacterized
Overlap with the known regulon: precision 100%, recall 100%
